# ZNF501 (zinc finger protein 501)

Organism: Homo sapiens
Source: TFLink, small- and large-scale evidence

Targets (13):
CMC1 EXOSC3 GSTCD IMPA2 INTS12 NSMAF REPIN1 SLC15A4 TCF12 WDR36 ZDHHC17 ZNF280D ZNF775
